Organism: Homo sapiens
Source: miEAA, GO Annotations indirect mature

microRNAs (233):
hsa-let-7b-5p hsa-let-7e-5p hsa-let-7f-2-3p hsa-let-7g-5p hsa-miR-1-3p hsa-miR-105-5p hsa-miR-106b-5p hsa-miR-10b-5p hsa-miR-1184 hsa-miR-1185-1-3p hsa-miR-1185-2-3p hsa-miR-1185-5p hsa-miR-1193 hsa-miR-1208 hsa-miR-1225-5p hsa-miR-1233-5p hsa-miR-124-3p hsa-miR-1249-5p hsa-miR-1257 hsa-miR-126-3p hsa-miR-1277-5p hsa-miR-129-5p hsa-miR-1294 hsa-miR-1296-5p hsa-miR-1304-3p
hsa-miR-1305 hsa-miR-130a-3p hsa-miR-130b-3p hsa-miR-130b-5p hsa-miR-1343-3p hsa-miR-135a-5p hsa-miR-137-3p hsa-miR-141-3p hsa-miR-143-3p hsa-miR-144-3p hsa-miR-145-5p hsa-miR-146a-3p hsa-miR-148a-3p hsa-miR-148a-5p hsa-miR-149-5p hsa-miR-151a-3p hsa-miR-151a-5p hsa-miR-151b hsa-miR-152-3p hsa-miR-15a-3p hsa-miR-15b-3p hsa-miR-16-1-3p hsa-miR-181a-5p hsa-miR-184 hsa-miR-186-5p
hsa-miR-190a-3p hsa-miR-196b-5p hsa-miR-19a-3p hsa-miR-19b-3p hsa-miR-200b-3p hsa-miR-200c-3p hsa-miR-203a-3p hsa-miR-206 hsa-miR-21-5p hsa-miR-210-3p hsa-miR-2115-3p hsa-miR-214-3p hsa-miR-22-3p hsa-miR-223-5p hsa-miR-2392 hsa-miR-23a-3p hsa-miR-24-3p hsa-miR-2467-3p hsa-miR-26b-5p hsa-miR-27a-5p hsa-miR-2861 hsa-miR-29a-3p hsa-miR-29b-3p hsa-miR-29c-3p hsa-miR-300
hsa-miR-301a-3p hsa-miR-301a-5p hsa-miR-301b-3p hsa-miR-301b-5p hsa-miR-302b-3p hsa-miR-3065-5p hsa-miR-3074-5p hsa-miR-30c-1-3p hsa-miR-30c-2-3p hsa-miR-3117-3p hsa-miR-3120-3p hsa-miR-3169 hsa-miR-32-5p hsa-miR-329-3p hsa-miR-335-3p hsa-miR-335-5p hsa-miR-338-3p hsa-miR-33a-5p hsa-miR-33b-3p hsa-miR-33b-5p hsa-miR-34a-5p hsa-miR-3605-5p hsa-miR-361-5p hsa-miR-362-3p hsa-miR-3660
hsa-miR-3666 hsa-miR-3671 hsa-miR-3678-3p hsa-miR-3678-5p hsa-miR-3679-5p hsa-miR-3689d hsa-miR-374b-5p hsa-miR-378g hsa-miR-381-3p hsa-miR-384 hsa-miR-3913-3p hsa-miR-3921 hsa-miR-3941 hsa-miR-411-5p hsa-miR-423-3p hsa-miR-4257 hsa-miR-4263 hsa-miR-4267 hsa-miR-4276 hsa-miR-4284 hsa-miR-429 hsa-miR-4295 hsa-miR-4299 hsa-miR-4310 hsa-miR-4311
hsa-miR-4316 hsa-miR-4418 hsa-miR-4426 hsa-miR-4437 hsa-miR-4480 hsa-miR-4501 hsa-miR-4504 hsa-miR-4517 hsa-miR-452-5p hsa-miR-4526 hsa-miR-454-3p hsa-miR-4647 hsa-miR-4651 hsa-miR-4653-5p hsa-miR-466 hsa-miR-4662b hsa-miR-4671-3p hsa-miR-4672 hsa-miR-4674 hsa-miR-4676-3p hsa-miR-4699-3p hsa-miR-4699-5p hsa-miR-4722-3p hsa-miR-4724-5p hsa-miR-4753-3p
hsa-miR-4753-5p hsa-miR-4755-3p hsa-miR-4759 hsa-miR-4777-3p hsa-miR-4779 hsa-miR-4789-3p hsa-miR-4789-5p hsa-miR-4793-5p hsa-miR-484 hsa-miR-489-3p hsa-miR-497-5p hsa-miR-5003-3p hsa-miR-5003-5p hsa-miR-5006-5p hsa-miR-5011-5p hsa-miR-509-3-5p hsa-miR-509-5p hsa-miR-5094 hsa-miR-511-3p hsa-miR-5187-3p hsa-miR-5190 hsa-miR-519c-3p hsa-miR-519d-3p hsa-miR-539-5p hsa-miR-542-3p
hsa-miR-543 hsa-miR-548c-3p hsa-miR-548d-5p hsa-miR-5580-3p hsa-miR-5586-5p hsa-miR-5692a hsa-miR-576-5p hsa-miR-580-3p hsa-miR-603 hsa-miR-605-5p hsa-miR-607 hsa-miR-608 hsa-miR-6089 hsa-miR-612 hsa-miR-615-3p hsa-miR-627-3p hsa-miR-628-5p hsa-miR-6719-3p hsa-miR-6727-3p hsa-miR-6730-3p hsa-miR-6731-5p hsa-miR-6742-3p hsa-miR-6743-3p hsa-miR-6747-3p hsa-miR-6756-5p
hsa-miR-6757-5p hsa-miR-6766-5p hsa-miR-6768-3p hsa-miR-6778-5p hsa-miR-6783-3p hsa-miR-6788-5p hsa-miR-6793-3p hsa-miR-6797-5p hsa-miR-6851-5p hsa-miR-6852-5p hsa-miR-6867-5p hsa-miR-6878-5p hsa-miR-6890-3p hsa-miR-7-1-3p hsa-miR-7-2-3p hsa-miR-7-5p hsa-miR-708-5p hsa-miR-7156-3p hsa-miR-7157-5p hsa-miR-744-5p hsa-miR-7845-5p hsa-miR-8083 hsa-miR-8085 hsa-miR-8485 hsa-miR-877-3p
hsa-miR-892c-3p hsa-miR-9-3p hsa-miR-9-5p hsa-miR-92b-5p hsa-miR-939-3p hsa-miR-96-5p hsa-miR-98-3p hsa-miR-98-5p

microRNA set: positive regulation of fatty acid beta-oxidation (GO:0032000)
